Amyotrophic Lateral Sclerosis
Homo sapiens, Enrichr library PheWeb 2019

Set type: genes mapped to variants associated with a trait
Resource: http://pheweb.sph.umich.edu/

Genes (14):
- GREM2 (gremlin 2, DAN family BMP antagonist)
- SGIP1 (SH3GL interacting endocytic adaptor 1)
- CD99L2 (CD99 molecule like 2)
- ZNF10 (zinc finger protein 10)
- ATP10B (ATPase phospholipid transporting 10B (putative))
- RHBDL3 (rhomboid like 3)
- CTD-2140B24.4
- KCNU1 (potassium calcium-activated channel subfamily U member 1)
- ATP1A4 (ATPase Na+/K+ transporting subunit alpha 4)
- KCND2 (potassium voltage-gated channel subfamily D member 2)
- JRKL (JRK like)
- PCDH7 (protocadherin 7)
- KIF14 (kinesin family member 14)
- ZNF268 (zinc finger protein 268)
